# scavenger receptor activity

Organism: Xenopus laevis
Source: Gene Ontology annotations
Aspect: molecular function
Evidence codes: IEA electronic annotation

Combining with any modified low-density lipoprotein (LDL) or other polyanionic ligand and delivering the ligand into the cell via endocytosis. Ligands include acetylated and oxidized LDL, Gram-positive and Gram-negative bacteria, apoptotic cells, amyloid-beta fibrils, and advanced glycation end products (AGEs).

Genes annotated directly: enables, IEA (11):
scarf1.L enpp1.L megf6.L enpp2.L enpp2.S scarb2.S ackr4.L scarb2.L vtn.L endou.L megf6.S

Identifier: GO:0005044
Parent terms: is a cargo receptor activity
